Organism: Bos taurus
Source: Gene Ontology annotations
Aspect: biological process
Evidence codes: IEA electronic annotation

Genes annotated directly (2):
- CXXC5 (CXXC finger protein 5): involved in, IEA
- PHKG1 (phosphorylase kinase catalytic subunit gamma 1): involved in, IEA

Further genes annotated to more specific terms (64):
ALDOB, PARK7, PNPT1, PTH, VCP, MACROH2A1, ARL2, SIRT6, IRS2, RHOA, PRXL2C, ACTN3, PRKAG1, AKT1, FBP1, IFNLR1, JMJD8, INSR, PPIF, TEFM, PRKAG3, PPP1R3C, AK4, TRIM63, SRC,
ETFRF1, EIF6, PPP2CA, SIRT3, PRKACA, IFNAR1, STARD7, SLC25A33, IGF1, PRKAG2, TIGAR, NCOR1, FLCN, EP300, NOP53, TRAP1, SLC2A6, IDE, PPP1R3A, IL10RB, INPP5K, PPP1R3B, MLXIPL, COX7A2L, DYRK2,
PPP1CA, OGT, PHKA1, PFKFB1, PPP1R3F, SHMT2, PRELID1, GSK3B, MTERF4, IRS1, COXFA4L2, UQCC2, HIF1A, GCK

GO term: regulation of generation of precursor metabolites and energy
Any process that modulates the frequency, rate or extent of the chemical reactions and pathways resulting in the formation of precursor metabolites, substances from which energy is derived, and the processes involved in the liberation of energy from these substances.
Identifier: GO:0043467
Parent terms: is a regulation of metabolic process
Regulates: regulates generation of precursor metabolites and energy
Child terms with annotated genes: regulation of glycolytic process (24); regulation of pentose-phosphate shunt (2); regulation of cellular respiration (26); regulation of fermentation (1); regulation of glycogen metabolic process (17); regulation of mitochondrial ATP synthesis coupled electron transport (1)
